InterPro Predicted Protein Domain Annotations
Organism: Homo sapiens
Source: Harmonizome
Protein domains predicted for gene products based on sequence similarity to known domain signatures

PRPF6 (PRP1 splicing factor, N-terminal)
ME1, ME2, ME3 (Malic enzyme, N-terminal domain)
CRBN, LONP1, LONP2, LONRF1, LONRF2, LONRF3 (Peptidase S16, lon N-terminal)
GGPS1, PDSS1, PDSS2 (Polyprenyl synthetase-related)
SAR1A, SAR1B (Small GTPase superfamily, SAR1-type)
CSTF2, CSTF2T (Cleavage stimulation factor subunit 2, hinge domain)
VPS25 (ESCRT-II complex, Vps25 subunit, N-terminal winged helix)
DHRS4 (Dehydrogenase/reductase SDR member 4-like)
CHURC1 (Transcription activator, Churchill)
LATS2 (Serine/threonine-protein kinase LATS2)
DAB2IP (Disabled homologue 2-interacting protein)
CNTNAP2 (Contactin-associated protein-like 2)
SLC24A3 (Sodium/potassium/calcium exchanger 3)
OGG1 (8-oxoguanine DNA-glycosylase)
HJURP, MEF2A, MEF2C, MEF2D (Holliday junction regulator protein family C-terminal)
SESN1, SESN2, SESN3 (AhpD-like)
PIEZO1, PIEZO2 (Piezo family)
VAPB (Vesicle-associated membrane protein-associated protein B)
SF3B5 (Splicing factor 3B, subunit 5)
MCM6 (DNA replication licensing factor Mcm6)
CDC14A, CDC14B (Dual specificity/tyrosine protein phosphatase, N-terminal)
CENPS-CORT (Kinetochore component CENP-S)
RB1, RBL1, RBL2 (Retinoblastoma-associated protein, N-terminal)
TM7SF3, TMEM198 (Domain of unknown function DUF4203)
BBOX1 (Gamma-butyrobetaine,2-oxoglutarate dioxygenase)
NDUFS2 (NiFe hydrogenase-like)
RNASE12 (Probable inactive ribonuclease-like protein 12)
SIAH1, SIAH2, SIAH3 (Seven-in-absentia protein, TRAF-like domain)
CAD, CPS1 (Carbamoyl-phosphate synthetase, large subunit oligomerisation domain)
FNBP1 (Formin-binding protein 1)
